Organism: Mus musculus
Source: Gene Ontology annotations
Aspect: biological process
Evidence codes: IGI genetic interaction; IMP mutant phenotype

Genes annotated directly (8):
- Epha4 (Eph receptor A4): involved in, IMP PMID:9789074
- Fbxo45 (F-box protein 45): acts upstream of or within, IMP PMID:19398581
- Bhlhe22 (basic helix-loop-helix family, member e22): acts upstream of or within, IGI with Cdh11 PMID:22284184; IMP PMID:22284184
- Spg11 (SPG11, spatacsin vesicle trafficking associated): acts upstream of or within, IMP PMID:28237315
- Zeb2 (zinc finger E-box binding homeobox 2): acts upstream of or within, IMP (occurs in brain) PMID:25741725
- Cdh11 (cadherin 11): acts upstream of or within, IGI with Bhlhe22 PMID:22284184
- Prdm8 (PR domain containing 8): acts upstream of or within, IMP PMID:22284184
- Nin (ninein): acts upstream of or within, IGI with Zeb2 (occurs in brain) PMID:25741725

Further genes annotated to more specific terms (2):
- Scn1b (sodium channel, voltage-gated, type I, beta)
- Slit2 (slit guidance ligand 2)

GO term: corticospinal tract morphogenesis
Generation of a long process of a pyramidal cell, that carries efferent (outgoing) action potentials from the cell body in cerebral cortex layer V towards target cells in the gray matter of the spinal cord. This axonal process is a member of those that make up the corticospinal tract.
Identifier: GO:0021957
Synonyms: corticospinal tract axonogenesis; CST axonogenesis
Parent terms: is a central nervous system projection neuron axonogenesis
Child terms with annotated genes: corticospinal neuron axon guidance (2)
